Organism: Homo sapiens
Source: CellMarker 2.0
Tissue: Brain
Condition: Glioblastoma

Marker genes (1):
- αSMA: experiment (PMID 33308315)

Cell type: Smooth muscle cell, Brain, Glioblastoma
Cell Ontology: CL:0000192
Papers: Characterization and oncolytic virus targeting of FAP-expressing tumor-associated pericytes in glioblastoma. Acta neuropathologica communications 2020 (PMID 33308315)
